PLD5 (Homo sapiens): relations recorded in MSigDB transcription factor motif sets

PLD5 has its expression controlled by E2F1; EGR1; EGR2; EGR3; ESR1; IRF8; TFDP1.